Organism: Danio rerio
Source: Alliance of Genome Resources disease annotations
Evidence codes: IEA electronic annotation

Associated genes (7):
- mark1 (MAP/microtubule affinity-regulating kinase 1): implicated via orthology, IEA based on par-1 (Dme)
- mark4a (MAP/microtubule affinity-regulating kinase 4a): implicated via orthology, IEA based on par-1 (Dme)
- mark2a (MAP/microtubule affinity-regulating kinase 2a): implicated via orthology, IEA based on par-1 (Dme)
- mark3a (MAP/microtubule affinity-regulating kinase 3a): implicated via orthology, IEA based on MARK3 (Hsa), par-1 (Dme)
- mark4b (MAP/microtubule affinity-regulating kinase 4b): implicated via orthology, IEA based on par-1 (Dme)
- mark3b (MAP/microtubule affinity-regulating kinase 3b): implicated via orthology, IEA based on MARK3 (Hsa), par-1 (Dme)
- mark2b (MAP/microtubule affinity-regulating kinase 2b): implicated via orthology, IEA based on par-1 (Dme)

Disease: visual impairment and progressive phthisis bulbi
An eye disease that is characterized by poor vision at birth, with development of bilateral phthisis by adulthood and that has material basis in homozygous mutation in the MARK3 gene on chromosome 14q3.
Identifier: DOID:0070356
Synonyms: MARK3-RELATED CONDITION; VIPB
Parent terms: is a autosomal recessive disease; is a Vision Disorders
